Relations of Homo sapiens DDX23 in curated interaction databases, through Pathway Commons

DDX23 interacts with AAR2 (IntAct/BioGRID) [PMID 26186194, 28514442, 28515276, 28561026, 33961781]; AATF (BioGRID) [PMID 34079125]; ACBD3 (BioGRID) [PMID 35831314]; ACIN1 (BioGRID) [PMID 34079125]; ACTC1 (BioGRID) [PMID 30890647]; AFF4 (BioGRID) [PMID 34079125]; AKAP17A (BioGRID) [PMID 34079125]; ALYREF (BioGRID) [PMID 34079125]; ANKRD11 (BioGRID) [PMID 34079125]; ANP32E (BioGRID) [PMID 34079125]; APEX1 (BioGRID) [PMID 28986522]; AR (BioGRID) [PMID 35785414]; ARID3A (BioGRID) [PMID 34079125]; ATF1 (BioGRID) [PMID 29884807]; BCAS2 (BioGRID) [PMID 26344197]; BCLAF1 (BioGRID) [PMID 34079125]; BMI1 (IntAct/BioGRID) [PMID 34316702]; BMS1 (BioGRID) [PMID 34079125]; BOP1 (BioGRID) [PMID 34079125]; BRCA1 (BioGRID) [PMID 25184681]; BRD2 (BioGRID) [PMID 34079125]; BRD4 (BioGRID) [PMID 31239290, 32416067]; BRDT (BioGRID) [PMID 30554943]; BRIX1 (BioGRID) [PMID 34079125]; BRPF1 (BioGRID) [PMID 34079125].
DDX23 interacts with BSG (IntAct/BioGRID) [PMID 26186194, 28514442, 33961781]; BUD13 (BioGRID) [PMID 34079125]; C9orf78 (BioGRID) [PMID 34079125, 35241646, 35271311]; CAAP1 (BioGRID) [PMID 34079125]; CACTIN (BioGRID) [PMID 34079125]; CCNF (BioGRID) [PMID 36114006]; CCNK (BioGRID) [PMID 34079125]; CD2BP2 (IntAct/BioGRID) [PMID 17353931, 26186194, 26344197, 28514442, 28561026, 33961781 and 2 more]; CDC5L (BioGRID) [PMID 29395067, 34079125, 35831314]; CDC73 (BioGRID) [PMID 34079125]; CDK11A (BioGRID) [PMID 34079125]; CDK12 (BioGRID) [PMID 34079125]; CDK13 (BioGRID) [PMID 34079125]; CEBPZ (BioGRID) [PMID 34079125]; CENPC (BioGRID) [PMID 34079125]; CEP164 (IntAct/BioGRID) [PMID 26638075]; CERK (IntAct/BioGRID) [PMID 26496610]; CHD1 (BioGRID) [PMID 34079125]; CHD2 (BioGRID) [PMID 34079125]; CHD3 (BioGRID) [PMID 28977666]; CHD4 (BioGRID) [PMID 28977666, 35831314]; CHERP (BioGRID) [PMID 34079125]; CHMP4C (BioGRID) [PMID 31586073]; CIT (BioGRID) [PMID 31586073]; CLASRP (BioGRID) [PMID 34079125].
DDX23 interacts with CLEC16A (BioGRID) [PMID 36538041]; CLK1 (BioGRID) [PMID 34133714]; CMTR1 (BioGRID) [PMID 34079125]; COIL (BioGRID) [PMID 34079125]; CPSF3 (BioGRID) [PMID 26344197]; CPSF6 (BioGRID) [PMID 34079125, 35271311]; CTR9 (BioGRID) [PMID 34079125]; CUL7 (BioGRID) [PMID 24711643]; CWC15 (BioGRID) [PMID 34079125]; CWC22 (BioGRID) [PMID 34079125]; CWC25 (BioGRID) [PMID 34079125]; CWC27 (BioGRID) [PMID 34079125]; CWF19L2 (BioGRID) [PMID 34079125]; DCTN2 (BioGRID) [PMID 35831314]; DDB1 (BioGRID) [PMID 35831314]; DDRGK1 (BioGRID) [PMID 32807901]; DDX10 (BioGRID) [PMID 34079125]; DDX17 (HPRD) [PMID 15848144]; DDX18 (BioGRID) [PMID 34079125]; DDX21 (BioGRID) [PMID 34079125, 35271311]; DDX24 (BioGRID) [PMID 34079125]; DDX27 (BioGRID) [PMID 34079125]; DDX31 (BioGRID) [PMID 34079125]; DDX41 (IntAct/BioGRID) [PMID 25920683, 34079125]; DDX42 (BioGRID) [PMID 34079125].
DDX23 interacts with DDX46 (BioGRID) [PMID 34079125]; DDX49 (BioGRID) [PMID 34079125]; DDX5 (BioGRID/HPRD) [PMID 15848144, 34079125]; DDX50 (BioGRID) [PMID 34079125]; DDX52 (BioGRID) [PMID 34079125]; DDX54 (BioGRID) [PMID 34079125]; DDX55 (BioGRID) [PMID 34079125]; DDX56 (BioGRID) [PMID 34079125]; DHRS2 (IntAct/BioGRID) [PMID 30021884]; DHX16 (BioGRID) [PMID 34079125]; DHX33 (BioGRID) [PMID 34079125]; DHX38 (BioGRID) [PMID 34079125]; DHX40 (BioGRID) [PMID 34079125]; DHX8 (BioGRID) [PMID 34079125]; DHX9 (HPRD) [PMID 15848144]; DISC1 (IntAct/BioGRID) [PMID 29961565]; DKC1 (BioGRID) [PMID 34079125]; DLD (IntAct/BioGRID) [PMID 29128334]; DLST (IntAct/BioGRID) [PMID 29128334]; DNAJC17 (BioGRID) [PMID 33957083]; DNTTIP2 (BioGRID) [PMID 34079125]; EAPP (IntAct/BioGRID) [PMID 26186194, 28514442, 28561026, 33961781]; EBNA1BP2 (BioGRID) [PMID 34079125]; ECT2 (BioGRID) [PMID 31586073]; EEF1A1 (BioGRID) [PMID 35831314].
DDX23 interacts with EEF1G (BioGRID) [PMID 35831314]; EFTUD2 (IntAct/BioGRID/HPRD) [PMID 15848144, 26186194, 26344197, 28514442, 28515276, 33961781 and 3 more]; ELAVL1 (HPRD) [PMID 15848144]; ELOA (BioGRID) [PMID 34079125]; EP300 (BioGRID) [PMID 33742100]; EPAS1 (BioGRID) [PMID 34079125]; ERCC6 (BioGRID) [PMID 26030138]; ERG (BioGRID) [PMID 24591637]; ERH (BioGRID) [PMID 34079125]; ESF1 (BioGRID) [PMID 34079125]; EWSR1 (BioGRID) [PMID 29884807]; FAM50A (BioGRID) [PMID 34079125]; FANCD2 (BioGRID) [PMID 31180492]; FBL (HPRD) [PMID 15848144]; FIP1L1 (BioGRID) [PMID 34079125]; FOXC1 (BioGRID) [PMID 34551306]; FRK (IntAct/BioGRID) [PMID 32707033]; FTSJ3 (BioGRID) [PMID 34079125]; FUS (BioGRID) [PMID 29884807]; FYN (IntAct/BioGRID) [PMID 31980649]; GABRA1 (BioGRID) [PMID 36030824]; GCFC2 (IntAct/BioGRID) [PMID 26186194, 28514442, 33961781, 34079125]; GNL2 (BioGRID) [PMID 34079125]; GNL3 (BioGRID) [PMID 34079125]; GPALPP1 (BioGRID) [PMID 34079125].
DDX23 interacts with GPATCH4 (BioGRID) [PMID 34079125]; GPATCH8 (BioGRID) [PMID 34079125]; GSK3B (IntAct/BioGRID) [PMID 32707033]; GTF2E1 (BioGRID) [PMID 34079125]; GTF2E2 (BioGRID) [PMID 34079125]; GTF2F1 (BioGRID) [PMID 34079125]; GTF2F2 (BioGRID) [PMID 34079125]; GTPBP4 (BioGRID) [PMID 34079125]; H1-10 (HPRD) [PMID 15848144]; H1-2 (HPRD) [PMID 15848144]; H2AC4 (BioGRID) [PMID 27248496]; H2AC8 (BioGRID) [PMID 27248496]; H2AX (BioGRID) [PMID 34079125]; H2AZ1 (BioGRID) [PMID 34079125]; H3-3A (BioGRID) [PMID 34079125]; H3-3B (BioGRID) [PMID 34079125]; H4C1 (BioGRID) [PMID 30804502]; H4C11 (BioGRID) [PMID 30804502]; H4C12 (BioGRID) [PMID 30804502]; H4C13 (BioGRID) [PMID 30804502]; H4C14 (BioGRID) [PMID 30804502]; H4C15 (BioGRID) [PMID 30804502]; H4C16 (BioGRID) [PMID 30804502]; H4C2 (BioGRID) [PMID 30804502]; H4C3 (BioGRID) [PMID 30804502].
DDX23 interacts with H4C4 (BioGRID) [PMID 30804502]; H4C5 (BioGRID) [PMID 30804502]; H4C6 (BioGRID) [PMID 30804502]; H4C8 (BioGRID) [PMID 30804502]; H4C9 (BioGRID) [PMID 30804502]; HDGFL2 (BioGRID) [PMID 34079125]; HDLBP (BioGRID) [PMID 36244648]; HEATR1 (BioGRID) [PMID 34079125]; HELLS (BioGRID) [PMID 34079125]; HMGB1 (BioGRID) [PMID 34079125]; HNF4A (BIND) [PMID 14988562]; HNRNPA1 (BioGRID/HPRD) [PMID 15848144, 22446626]; HNRNPA2B1 (HPRD) [PMID 15848144]; HNRNPA3 (HPRD) [PMID 15848144]; HNRNPC (HPRD) [PMID 15848144]; HNRNPK (HPRD) [PMID 15848144]; HNRNPL (HPRD) [PMID 15848144]; HNRNPR (BioGRID/HPRD) [PMID 15848144, 26344197]; HNRNPU (BioGRID/HPRD) [PMID 15848144, 35831314]; HSPA5 (BioGRID) [PMID 35831314]; IFI16 (BioGRID) [PMID 31665637]; IFI44L (HPRD) [PMID 15848144]; IK (IntAct/BioGRID) [PMID 26186194, 28514442, 33961781, 34079125]; INS (BioGRID) [PMID 32457219]; ISG15 (BioGRID) [PMID 33024031].
DDX23 interacts with IWS1 (BioGRID) [PMID 34079125]; JADE3 (BioGRID) [PMID 34079125]; JUN (IntAct) [PMID 25609649]; KIF14 (BioGRID) [PMID 31586073]; KIF23 (BioGRID) [PMID 31586073]; KIFAP3 (IntAct/BioGRID) [PMID 26496610]; KIN (BioGRID) [PMID 34079125]; KNOP1 (BioGRID) [PMID 34079125]; KPNA2 (BioGRID) [PMID 35831314]; KRI1 (BioGRID) [PMID 34079125]; LARP7 (BioGRID) [PMID 26725010]; LAS1L (BioGRID) [PMID 34079125]; LEO1 (BioGRID) [PMID 34079125]; LIG3 (BioGRID) [PMID 34079125]; LMNA (BioGRID) [PMID 25948554]; LMNB1 (BioGRID) [PMID 35271311]; LRRK2 (IntAct) [PMID 31046837]; LRWD1 (BioGRID) [PMID 34079125]; LSM1 (BioGRID) [PMID 29395067]; LSM2 (BioGRID) [PMID 29395067]; LSM4 (BioGRID) [PMID 29395067]; LSM5 (IntAct/BioGRID) [PMID 28514442]; LSM6 (BioGRID) [PMID 33961781]; LSM7 (BioGRID) [PMID 33961781]; LUC7L3 (BioGRID) [PMID 34079125].
DDX23 interacts with LYAR (BioGRID) [PMID 34079125]; LYN (IntAct/BioGRID) [PMID 31980649]; MALAT1 (BioGRID) [PMID 28973437]; MATR3 (BioGRID) [PMID 35831314]; MCM4 (BioGRID) [PMID 35831314]; MCM7 (BioGRID) [PMID 35831314]; MEPCE (BioGRID) [PMID 17643375]; MFAP1 (BioGRID) [PMID 34079125]; MIR106B (BioGRID) [PMID 28431233]; MIR128-1 (BioGRID) [PMID 28431233]; MIR138-2 (BioGRID) [PMID 28431233]; MIR141 (BioGRID) [PMID 28431233]; MIR143 (BioGRID) [PMID 28431233]; MIR19B2 (BioGRID) [PMID 28431233]; MIR200B (BioGRID) [PMID 28431233]; MIR200C (BioGRID) [PMID 28431233]; MIR214 (BioGRID) [PMID 28431233]; MIR25 (BioGRID) [PMID 28431233]; MIR363 (BioGRID) [PMID 28431233]; MIR429 (BioGRID) [PMID 28431233]; MIR7-2 (BioGRID) [PMID 28431233]; MIRLET7A2 (BioGRID) [PMID 28431233]; MIRLET7A3 (BioGRID) [PMID 28431233]; MIRLET7B (BioGRID) [PMID 28431233]; MIRLET7E (BioGRID) [PMID 28431233].
DDX23 interacts with MIRLET7G (BioGRID) [PMID 28431233]; MIRLET7I (BioGRID) [PMID 28431233]; MKI67 (HPRD) [PMID 15848144]; MLLT1 (BioGRID) [PMID 34079125]; MORC2 (BioGRID) [PMID 34079125]; MPHOSPH10 (BioGRID) [PMID 34079125]; MSH2 (BioGRID) [PMID 35831314]; MSH6 (BioGRID) [PMID 35831314]; MYBBP1A (BioGRID) [PMID 34079125]; MYC (BioGRID) [PMID 29467282, 36424410]; MYCN (BioGRID) [PMID 35013218]; MYH10 (BioGRID) [PMID 35831314]; NAF1 (IntAct/BioGRID) [PMID 26496610]; NAT10 (BioGRID) [PMID 34079125]; NBR1 (BioGRID) [PMID 33226137]; NCBP1 (IntAct) [PMID 32960270]; NCBP3 (IntAct) [PMID 32960270]; NCL (BioGRID/HPRD) [PMID 15848144, 34079125]; NEPRO (BioGRID) [PMID 34079125]; NIFK (BioGRID) [PMID 34079125]; NKAP (BioGRID) [PMID 34079125]; NKAPD1 (BioGRID) [PMID 34079125]; NKRF (BioGRID) [PMID 34079125]; NKTR (BioGRID) [PMID 34079125]; NOC2L (BioGRID) [PMID 34079125].
DDX23 interacts with NOC3L (BioGRID) [PMID 34079125]; NOL10 (BioGRID) [PMID 34079125]; NOL11 (BioGRID) [PMID 34079125]; NOL8 (BioGRID) [PMID 34079125]; NOLC1 (BioGRID/HPRD) [PMID 15848144, 34079125]; NONO (HPRD) [PMID 15848144]; NOP14 (BioGRID) [PMID 34079125]; NOP2 (BioGRID/HPRD) [PMID 15848144, 34079125]; NOP53 (BioGRID) [PMID 34079125]; NOP56 (BioGRID) [PMID 34079125]; NOP58 (BioGRID) [PMID 34079125]; NPM1 (BioGRID/HPRD) [PMID 15848144, 34079125]; NR2C2 (BioGRID) [PMID 30463901]; NSRP1 (BioGRID) [PMID 34079125]; NTRK1 (BioGRID) [PMID 25921289]; NUAK1 (IntAct/BioGRID) [PMID 32707033]; NUDT21 (BioGRID) [PMID 34079125]; NUPR1 (BioGRID) [PMID 32780723]; NVL (BioGRID) [PMID 34079125]; OBSL1 (BioGRID) [PMID 24711643]; OTUB1 (BioGRID) [PMID 18954305]; OTULIN (BioGRID) [PMID 36398858]; PAF1 (BioGRID) [PMID 34079125]; PARN (BioGRID) [PMID 34079125]; PARP1 (HPRD) [PMID 15848144].
DDX23 interacts with PAXBP1 (IntAct/BioGRID) [PMID 26186194, 28514442, 33961781, 34079125]; PAXIP1 (BioGRID) [PMID 22990118]; PCM1 (BioGRID) [PMID 30217970]; PDCD11 (BioGRID) [PMID 34079125]; PDS5A (BioGRID) [PMID 34079125]; PDS5B (BioGRID) [PMID 34079125]; PES1 (BioGRID) [PMID 34079125]; PFKL (BioGRID) [PMID 35831314]; PHF2 (BioGRID) [PMID 34079125]; PHF3 (BioGRID) [PMID 34079125]; PHF5A (BioGRID) [PMID 22939629]; PHF8 (BioGRID) [PMID 34079125]; PHRF1 (BioGRID) [PMID 34079125]; PIAS1 (HPRD) [PMID 15848144]; PINX1 (BioGRID) [PMID 34079125]; PIP4K2A (BioGRID) [PMID 26344197]; PIP4K2B (BioGRID) [PMID 26344197]; PIP4K2C (BioGRID) [PMID 26344197]; PLEKHA4 (BioGRID) [PMID 31091453]; PNISR (BioGRID) [PMID 34079125]; PNN (BioGRID) [PMID 34079125]; POLDIP3 (BioGRID) [PMID 34079125]; PPAN (BioGRID) [PMID 34079125]; PPHLN1 (BioGRID) [PMID 34079125]; PPIG (BioGRID) [PMID 34079125].
DDX23 interacts with PPIL2 (BioGRID) [PMID 34079125]; PPIL4 (BioGRID) [PMID 34079125]; PPP4R3A (BioGRID) [PMID 35831314]; PRC1 (BioGRID) [PMID 31586073]; PRKACB (BioGRID) [PMID 34244791]; PRKCI (BioGRID) [PMID 35831314]; PRKDC (HPRD) [PMID 15848144]; PRKN (BioGRID) [PMID 35256949, 35509820]; PRMT1 (BioGRID) [PMID 34728620]; PRMT6 (IntAct/BioGRID) [PMID 26186194, 28514442, 33961781]; PRP4K (IntAct/BioGRID) [PMID 23602568, 34079125, 35271311]; PRPF3 (IntAct/BioGRID) [PMID 26186194, 26344197, 28514442, 33961781, 34079125]; PRPF31 (BioGRID) [PMID 26344197]; PRPF4 (IntAct/BioGRID) [PMID 19615732, 26344197, 26496610, 28514442, 33961781]; PRPF40A (BioGRID) [PMID 34079125]; PRPF6 (IntAct/BioGRID) [PMID 26186194, 26344197, 28514442, 33961781, 34079125]; PRPF8 (IntAct/BioGRID/HPRD) [PMID 15848144, 26186194, 26344197, 28514442, 28515276, 33961781 and 3 more]; PSMA5 (BioGRID) [PMID 26344197]; PTBP1 (IntAct/BioGRID) [PMID 30021884]; PUF60 (BioGRID) [PMID 34079125]; PUM3 (BioGRID) [PMID 34079125]; PURA (BioGRID) [PMID 22939629]; RAD18 (BioGRID) [PMID 31076518]; RAF1 (BioGRID) [PMID 36244648]; RARA (BioGRID) [PMID 34079125].
DDX23 interacts with RBBP6 (BioGRID) [PMID 34079125]; RBM10 (BioGRID) [PMID 34079125]; RBM15 (BioGRID) [PMID 34079125]; RBM17 (BioGRID) [PMID 34079125]; RBM19 (BioGRID) [PMID 34079125]; RBM25 (BioGRID) [PMID 34079125]; RBM26 (BioGRID) [PMID 34079125]; RBM28 (BioGRID) [PMID 34079125]; RBM34 (BioGRID) [PMID 34079125]; RBM39 (BioGRID) [PMID 28302793, 34079125, 35271311]; RBM42 (BioGRID) [PMID 35271311]; RBM5 (BioGRID) [PMID 34079125]; RBM6 (BioGRID) [PMID 34079125, 35271311]; RBMX (BioGRID) [PMID 34079125]; RBMX2 (BioGRID) [PMID 34079125]; RECQL5 (BioGRID) [PMID 34079125]; RET (BioGRID) [PMID 30217970]; REXO4 (BioGRID) [PMID 34079125]; RNF10 (BioGRID) [PMID 33961781]; RNF113A (BioGRID) [PMID 35819319]; RNPS1 (IntAct/BioGRID) [PMID 17353931, 34079125]; RNU4ATAC (BioGRID) [PMID 11971955]; RNU6ATAC (BioGRID) [PMID 11971955]; RP9 (BioGRID) [PMID 34079125]; RPA1 (BioGRID) [PMID 24332808].
DDX23 interacts with RPA2 (BioGRID) [PMID 24332808]; RPA3 (BioGRID) [PMID 24332808]; RPP38 (BioGRID) [PMID 34079125]; RPS16 (BioGRID) [PMID 35271311]; RPS7 (BioGRID) [PMID 26344197]; RRP12 (BioGRID) [PMID 34079125]; RRP15 (BioGRID) [PMID 34079125]; RRP1B (IntAct/BioGRID) [PMID 20926688, 34079125]; RRS1 (BioGRID) [PMID 34079125]; RSBN1 (BioGRID) [PMID 34079125]; RSBN1L (BioGRID) [PMID 34079125]; RSL1D1 (BioGRID) [PMID 34079125]; RSRC1 (IntAct/BioGRID) [PMID 26186194, 28514442, 34079125]; RSRC2 (BioGRID) [PMID 34079125]; RTF1 (BioGRID) [PMID 34079125]; RYBP (IntAct) [PMID 34316702]; SAFB (BioGRID) [PMID 34079125]; SAFB2 (BioGRID) [PMID 34079125]; SAP18 (BioGRID) [PMID 34079125]; SART1 (IntAct/BioGRID) [PMID 22939629, 26186194, 26344197, 28514442, 33961781, 34079125]; SCAF1 (BioGRID) [PMID 34079125]; SCAF11 (BioGRID) [PMID 34079125]; SCARB2 (IntAct/BioGRID) [PMID 30833792]; SCYL1 (IntAct/BioGRID) [PMID 32707033]; SDAD1 (BioGRID) [PMID 34079125].
DDX23 interacts with SENP3 (BioGRID) [PMID 34079125]; SET (BioGRID) [PMID 34079125]; SETD2 (BioGRID) [PMID 34079125]; SF1 (IntAct) [PMID 26420826]; SF3A1 (BioGRID) [PMID 35271311]; SF3A2 (IntAct/BioGRID) [PMID 17332742, 35271311]; SF3A3 (BioGRID) [PMID 22939629]; SF3B1 (BioGRID/HPRD) [PMID 15848144, 35271311]; SF3B3 (HPRD) [PMID 15848144]; SFPQ (BioGRID/HPRD) [PMID 15848144, 35831314]; SFSWAP (BioGRID) [PMID 34079125]; SIRT7 (BioGRID) [PMID 22586326]; SLC35G2 (IntAct/BioGRID) [PMID 28514442]; SLTM (BioGRID) [PMID 34079125]; SLU7 (BioGRID) [PMID 34079125]; SLX9 (BioGRID) [PMID 34079125]; SMC4 (BioGRID) [PMID 35831314]; SNRNP200 (IntAct/BioGRID/HPRD) [PMID 15848144, 26186194, 26344197, 28514442, 33961781, 34079125 and 1 more]; SNRNP40 (IntAct/BioGRID) [PMID 9774689, 26186194, 28514442, 33961781, 35271311, 37689310]; SNRNP70 (BioGRID) [PMID 29802200]; SNRPA (BioGRID) [PMID 35271311]; SNRPA1 (HPRD) [PMID 15848144]; SNRPB (BioGRID) [PMID 33961781, 34079125, 35271311]; SNRPB2 (BioGRID) [PMID 35271311]; SNRPC (BioGRID) [PMID 35271311].
DDX23 interacts with SNRPD1 (IntAct/BioGRID) [PMID 26186194, 28514442, 34079125]; SNRPD2 (IntAct/BioGRID) [PMID 26186194, 26344197, 28514442, 33961781, 35271311]; SNRPD3 (BioGRID) [PMID 33961781]; SNRPE (IntAct/BioGRID) [PMID 28514442, 33961781]; SNRPF (IntAct/BioGRID) [PMID 28514442, 33961781, 35271311]; SNRPG (BioGRID) [PMID 28514442, 33961781, 34079125]; SNRPGP15 (IntAct) [PMID 28514442]; SNRPN (IntAct/BioGRID) [PMID 28514442, 33961781]; SNW1 (IntAct/BioGRID) [PMID 12840015, 20467437, 34079125, 35831314]; SPAG9 (BioGRID) [PMID 35831314]; SREK1 (BioGRID) [PMID 34079125]; SRFBP1 (BioGRID) [PMID 34079125]; SRPK1 (IntAct/BioGRID) [PMID 32707033, 34079125]; SRPK2 (IntAct/BioGRID) [PMID 32707033]; SRRM1 (BioGRID) [PMID 34079125]; SRRM2 (BioGRID) [PMID 34079125]; SRSF1 (HPRD) [PMID 15848144]; SRSF10 (BioGRID) [PMID 34079125]; SRSF11 (BioGRID) [PMID 34079125]; SRSF4 (BioGRID) [PMID 34079125]; SRSF6 (BioGRID) [PMID 34079125]; SRSF7 (BioGRID) [PMID 34079125]; SSRP1 (BioGRID) [PMID 34079125, 35271311]; STAU1 (BioGRID) [PMID 23125841]; STK24 (BioGRID) [PMID 35831314].
DDX23 interacts with STK26 (BioGRID) [PMID 35831314]; SUB1 (BioGRID) [PMID 35831314]; SUGP1 (BioGRID) [PMID 34079125]; SUPT16H (BioGRID) [PMID 34079125]; SUPT5H (BioGRID) [PMID 34079125]; SUPT6H (BioGRID) [PMID 34079125]; SURF6 (BioGRID) [PMID 34079125]; SUZ12 (BioGRID) [PMID 24457600]; SYNE1 (IntAct/BioGRID) [PMID 30021884]; SYNE2 (BioGRID) [PMID 30021884]; TAF1 (BioGRID) [PMID 34079125]; TAF15 (BioGRID) [PMID 29884807]; TAF3 (BioGRID) [PMID 34079125]; TBK1 (BioGRID) [PMID 37506885]; TCERG1 (BioGRID) [PMID 34079125]; TCOF1 (BioGRID/HPRD) [PMID 15848144, 34079125]; TERF1 (IntAct/BioGRID) [PMID 21044950]; TERF2IP (IntAct/BioGRID) [PMID 21044950]; TEX10 (BioGRID) [PMID 34079125]; TFIP11 (IntAct/BioGRID) [PMID 26186194, 28514442, 33961781, 34079125]; THOC2 (BioGRID) [PMID 34079125]; THOC5 (BioGRID) [PMID 22939629]; THRAP3 (BioGRID) [PMID 34079125]; TJP2 (BioGRID) [PMID 35831314]; TOP1 (IntAct/BioGRID/HPRD) [PMID 15848144, 34079125, 35271311].
DDX23 interacts with TOP2A (BioGRID/HPRD) [PMID 15848144, 34079125]; TOP2B (BioGRID) [PMID 34079125]; TP63 (BioGRID) [PMID 20308539]; TP73 (BioGRID) [PMID 20308539]; TRIM25 (BioGRID) [PMID 29117863]; TRIM50 (BioGRID) [PMID 28431233]; TRIM67 (BioGRID) [PMID 36215168]; TSSC4 (BioGRID) [PMID 28561026, 33961781]; TTC14 (BioGRID) [PMID 34079125]; TUBB (BioGRID) [PMID 35831314]; TUBG1 (BioGRID) [PMID 34079125]; TXNL4A (IntAct/BioGRID) [PMID 26186194, 28514442, 33961781]; U2AF1 (BioGRID) [PMID 34079125]; U2AF2 (BioGRID) [PMID 35271311]; U2SURP (BioGRID) [PMID 34079125]; UBR5 (BioGRID) [PMID 35831314]; UBTF (BioGRID) [PMID 34079125]; UFL1 (BioGRID) [PMID 32807901]; URB1 (BioGRID) [PMID 34079125]; USP36 (BioGRID) [PMID 34079125]; USP39 (IntAct/BioGRID) [PMID 19615732, 34079125, 35627203]; UTP14A (BioGRID) [PMID 34079125]; UTP20 (BioGRID) [PMID 34079125]; UTP3 (BioGRID) [PMID 34079125]; VIRMA (BioGRID) [PMID 29507755, 34079125].
DDX23 interacts with WBP11 (BioGRID) [PMID 34079125]; WBP4 (IntAct/BioGRID) [PMID 16055720]; WDHD1 (BioGRID) [PMID 35831314]; WDR36 (BioGRID) [PMID 34079125]; WDR43 (BioGRID) [PMID 34079125]; WDR70 (BioGRID) [PMID 34079125]; WDR83 (BioGRID) [PMID 34079125]; WEE2-AS1 (BioGRID) [PMID 36168628]; XAB2 (BioGRID) [PMID 26344197]; XPC (BioGRID) [PMID 34079125]; XRN2 (BioGRID) [PMID 34079125]; YTHDC1 (BioGRID) [PMID 34079125]; ZBTB46 (BioGRID) [PMID 26186194]; ZC3H13 (BioGRID) [PMID 34079125]; ZC3H18 (BioGRID) [PMID 29298432, 34079125]; ZDHHC5 (IntAct) [PMID 31402609]; ZGPAT (BioGRID) [PMID 28878014]; ZNF512B (BioGRID) [PMID 34079125]; ZNF629 (BioGRID) [PMID 34079125]; ZNF638 (BioGRID) [PMID 34079125]; ZNHIT2 (BioGRID) [PMID 28561026]; ZNRD2 (BioGRID) [PMID 33961781]; ZRANB1 (BioGRID) [PMID 35944360]; ZRANB2 (BioGRID) [PMID 34079125].
DDX23 is in a complex with ABCF2 (CORUM) [PMID 12840015]; ACIN1 (CORUM) [PMID 12226669]; ALYREF (CORUM) [PMID 11991638, 12226669]; AQR (CORUM) [PMID 11991638, 12226669]; BCAS2 (CORUM) [PMID 12226669]; BUD13 (CORUM) [PMID 12226669]; BUD31 (CORUM) [PMID 12226669]; CACTIN (CORUM) [PMID 11991638, 12226669]; CD2BP2 (CORUM) [PMID 12226669]; CDC40 (CORUM) [PMID 11991638, 12226669]; CDC5L (CORUM) [PMID 11991638, 12226669, 12840015]; CDK12 (CORUM) [PMID 12226669]; CFAP20 (CORUM) [PMID 12226669]; CIRBP (CORUM) [PMID 12226669]; CPSF6 (CORUM) [PMID 12226669]; CRNKL1 (CORUM) [PMID 11991638, 12226669]; CTNNBL1 (CORUM) [PMID 12226669]; CWC15 (CORUM) [PMID 11991638, 12226669]; CWC22 (CORUM) [PMID 11991638, 12226669]; CWC27 (CORUM) [PMID 11991638]; DDB1 (CORUM) [PMID 12840015]; DDX17 (CORUM) [PMID 12226669]; DDX39B (CORUM) [PMID 12226669]; DDX3X (CORUM) [PMID 12226669]; DDX41 (CORUM) [PMID 11991638, 12226669].
DDX23 is in a complex with DDX46 (CORUM) [PMID 12226669]; DDX5 (CORUM) [PMID 11991638, 12226669]; DHX15 (CORUM) [PMID 12226669]; DHX16 (CORUM) [PMID 12226669]; DHX35 (CORUM) [PMID 11991638]; DHX38 (CORUM) [PMID 11991638, 12226669]; DHX8 (CORUM) [PMID 11991638, 12226669]; DHX9 (CORUM) [PMID 12226669]; DNAJC8 (CORUM) [PMID 12226669]; EEF1A1 (CORUM) [PMID 12840015]; EEF1G (CORUM) [PMID 12840015]; EFTUD2 (IntAct/CORUM) [PMID 11991638, 12226669, 12840015, 14681455, 26912367, 30765414 and 1 more]; EIF4A3 (CORUM) [PMID 11991638, 12226669]; ESS2 (CORUM) [PMID 11991638, 12226669]; FRG1 (CORUM) [PMID 11991638]; GPATCH1 (CORUM) [PMID 11991638]; HNRNPA1 (CORUM) [PMID 11991638]; HNRNPA2B1 (CORUM) [PMID 11991638]; HNRNPA3 (CORUM) [PMID 11991638]; HNRNPC (CORUM) [PMID 11991638]; HNRNPF (CORUM) [PMID 11991638]; HNRNPH1 (CORUM) [PMID 11991638]; HNRNPK (CORUM) [PMID 11991638]; HNRNPM (CORUM) [PMID 11991638]; HNRNPR (CORUM) [PMID 11991638].
DDX23 is in a complex with HNRNPU (CORUM) [PMID 11991638, 12840015]; HSPA5 (CORUM) [PMID 12840015]; HTATSF1 (CORUM) [PMID 12226669]; IGF2BP3 (CORUM) [PMID 12226669]; IK (CORUM) [PMID 12226669]; ISY1 (CORUM) [PMID 11991638, 12226669]; LSM2 (IntAct/CORUM) [PMID 11991638, 12226669, 14681455, 26912367, 30765414, 30975767]; LSM3 (IntAct/CORUM) [PMID 11991638, 12226669, 14681455, 26912367, 30765414, 30975767]; LSM4 (IntAct/CORUM) [PMID 12226669, 14681455, 26912367, 30765414, 30975767]; LSM5 (IntAct) [PMID 14681455, 26912367, 30765414, 30975767]; LSM6 (IntAct/CORUM) [PMID 12226669, 14681455, 26912367, 30765414, 30975767]; LSM7 (IntAct/CORUM) [PMID 12226669, 14681455, 26912367, 30765414, 30975767]; LSM8 (IntAct) [PMID 14681455, 26912367, 30765414, 30975767]; LUC7L3 (CORUM) [PMID 12226669]; MAGOH (CORUM) [PMID 11991638, 12226669]; MATR3 (CORUM) [PMID 12840015]; MFAP1 (CORUM) [PMID 12226669]; MOV10 (CORUM) [PMID 12226669]; MSH2 (CORUM) [PMID 12840015]; MTREX (CORUM) [PMID 11991638, 12226669]; NCBP1 (CORUM) [PMID 12226669]; NCBP2 (CORUM) [PMID 12226669]; NUDT21 (CORUM) [PMID 12226669]; PABPC1 (CORUM) [PMID 11991638, 12226669]; PAXBP1 (CORUM) [PMID 12226669].
DDX23 is in a complex with PFKL (CORUM) [PMID 12840015]; PLRG1 (CORUM) [PMID 11991638, 12226669]; PNN (CORUM) [PMID 11991638]; PPIE (CORUM) [PMID 11991638, 12226669]; PPIH (CORUM) [PMID 12226669]; PPIL1 (CORUM) [PMID 11991638, 12226669]; PPIL2 (CORUM) [PMID 12226669]; PPIL3 (CORUM) [PMID 11991638, 12226669]; PPM1G (CORUM) [PMID 12226669]; PPWD1 (CORUM) [PMID 11991638, 12226669]; PRP4K (CORUM) [PMID 11991638, 12226669]; PRPF18 (CORUM) [PMID 12226669]; PRPF19 (CORUM) [PMID 11991638, 12226669]; PRPF3 (CORUM) [PMID 12226669]; PRPF31 (IntAct/CORUM) [PMID 12226669, 14681455, 26912367, 30765414, 30975767]; PRPF4 (IntAct/CORUM) [PMID 12226669, 14681455, 26912367, 30765414, 30975767]; PRPF40A (CORUM) [PMID 12226669]; PRPF6 (IntAct/CORUM) [PMID 11991638, 12226669, 14681455, 26912367, 30765414, 30975767]; PRPF8 (IntAct/CORUM) [PMID 11991638, 12226669, 12840015, 14681455, 26912367, 30765414 and 1 more]; PUF60 (CORUM) [PMID 12226669]; RALY (CORUM) [PMID 11991638]; RBM15 (CORUM) [PMID 12226669]; RBM17 (CORUM) [PMID 12226669]; RBM22 (CORUM) [PMID 11991638, 12226669]; RBM25 (CORUM) [PMID 12226669].
DDX23 is in a complex with RBM39 (CORUM) [PMID 12226669]; RBM42 (IntAct) [PMID 14681455, 26912367, 30765414, 30975767]; RBM8A (CORUM) [PMID 11991638, 12226669]; RBMX (CORUM) [PMID 11991638]; RNPS1 (CORUM) [PMID 12226669]; SART1 (IntAct/CORUM) [PMID 11991638, 12226669, 14681455, 26912367, 30765414, 30975767]; SF1 (CORUM) [PMID 12226669]; SF3A1 (CORUM) [PMID 11991638, 12226669]; SF3A2 (CORUM) [PMID 11991638, 12226669]; SF3A3 (CORUM) [PMID 11991638, 12226669]; SF3B1 (CORUM) [PMID 11991638, 12226669]; SF3B2 (CORUM) [PMID 11991638, 12226669]; SF3B3 (CORUM) [PMID 11991638, 12226669]; SF3B4 (CORUM) [PMID 12226669]; SF3B6 (CORUM) [PMID 12226669]; SFPQ (CORUM) [PMID 12840015]; SLU7 (CORUM) [PMID 11991638, 12226669]; SMNDC1 (CORUM) [PMID 12226669]; SMU1 (CORUM) [PMID 12226669]; SNRNP200 (IntAct/CORUM) [PMID 11991638, 12226669, 12840015, 14681455, 26912367, 30765414 and 1 more]; SNRNP27 (IntAct/CORUM) [PMID 12226669, 14681455, 26912367, 30765414, 30975767]; SNRNP40 (IntAct/CORUM) [PMID 11991638, 12226669, 14681455, 26912367, 30765414, 30975767]; SNRNP70 (CORUM) [PMID 12226669]; SNRPA (IntAct/CORUM) [PMID 12226669, 14681455, 26912367, 30765414, 30975767]; SNRPA1 (CORUM) [PMID 11991638, 12226669].
DDX23 is in a complex with SNRPB (IntAct/CORUM) [PMID 11991638, 12226669, 14681455, 26912367, 30765414, 30975767]; SNRPB2 (CORUM) [PMID 11991638, 12226669]; SNRPC (CORUM) [PMID 12226669]; SNRPD1 (IntAct/CORUM) [PMID 11991638, 12226669, 14681455, 26912367, 30765414, 30975767]; SNRPD2 (IntAct/CORUM) [PMID 11991638, 12226669, 14681455, 26912367, 30765414, 30975767]; SNRPD3 (IntAct/CORUM) [PMID 11991638, 12226669, 14681455, 26912367, 30765414, 30975767]; SNRPE (IntAct/CORUM) [PMID 11991638, 12226669, 14681455, 26912367, 30765414, 30975767]; SNRPF (IntAct/CORUM) [PMID 11991638, 12226669, 14681455, 26912367, 30765414, 30975767]; SNRPG (IntAct/CORUM) [PMID 11991638, 12226669, 14681455, 26912367, 30765414, 30975767]; SNU13 (IntAct/CORUM) [PMID 12226669, 14681455, 26912367, 30765414, 30975767]; SNW1 (CORUM) [PMID 11991638, 12226669, 12840015]; SPEN (CORUM) [PMID 12226669]; SRRM1 (CORUM) [PMID 11991638, 12226669]; SRRM2 (CORUM) [PMID 11991638, 12226669]; SRRT (CORUM) [PMID 12226669]; SRSF1 (CORUM) [PMID 11991638, 12226669]; SRSF11 (CORUM) [PMID 12226669]; SRSF2 (CORUM) [PMID 12226669]; SRSF3 (CORUM) [PMID 12226669]; SRSF4 (CORUM) [PMID 12226669]; SRSF5 (CORUM) [PMID 12226669]; SRSF6 (CORUM) [PMID 12226669]; SRSF7 (CORUM) [PMID 12226669]; SRSF9 (CORUM) [PMID 12226669]; SYF2 (CORUM) [PMID 11991638, 12226669].
DDX23 is in a complex with SYNCRIP (CORUM) [PMID 11991638]; TCERG1 (CORUM) [PMID 12226669]; TFIP11 (CORUM) [PMID 11991638, 12226669]; THOC1 (CORUM) [PMID 12226669]; THOC2 (CORUM) [PMID 12226669]; THOC3 (CORUM) [PMID 12226669]; THOC5 (CORUM) [PMID 12226669]; THOC6 (CORUM) [PMID 12226669]; THOC7 (CORUM) [PMID 12226669]; TRA2B (CORUM) [PMID 12226669]; TRIR (CORUM) [PMID 12226669]; TUBB (CORUM) [PMID 12840015]; TXNL4A (IntAct/CORUM) [PMID 12226669, 14681455, 26912367, 30765414, 30975767]; U2AF1 (CORUM) [PMID 11991638, 12226669]; U2AF2 (CORUM) [PMID 12226669]; U2SURP (CORUM) [PMID 12226669]; UBR5 (CORUM) [PMID 12840015]; USP39 (IntAct/CORUM) [PMID 12226669, 14681455, 26912367, 30765414, 30975767]; VIRMA (CORUM) [PMID 12226669]; WBP11 (CORUM) [PMID 12226669]; WDR83 (CORUM) [PMID 11991638]; WTAP (CORUM) [PMID 12226669]; XAB2 (CORUM) [PMID 11991638, 12226669]; ZCCHC8 (CORUM) [PMID 11991638]; ZNF207 (CORUM) [PMID 12226669].